Transcription factor: Baz1b (bromodomain adjacent to zinc finger domain, 1B)
Organism: Mus musculus
Source: TFLink, small- and large-scale evidence (part 1 of 3)

Targets (7957):
1500011B03Rik, 1700001J03Rik, 1700001K19Rik, 1700001O22Rik, 1700003H04Rik, 1700013D24Rik, 1700025C18Rik, 1700064H15Rik, 1700084M14Rik, 1700109H08Rik, 1700113H08Rik, 1810010H24Rik, 1810024B03Rik, 1810049J17Rik, 2210016L21Rik, 2210418O10Rik, 2310009B15Rik, 2310022A10Rik, 2310061I04Rik, 2410137M14Rik, 2610008E11Rik, 2610021A01Rik, 2610028H24Rik, 2610318N02Rik, 2900026A02Rik,
3110070M22Rik, 4921508M14Rik, 4921513I03Rik, 4921517D22Rik, 4921524L21Rik, 4930402K13Rik, 4930404H24Rik, 4930407I10Rik, 4930444P10Rik, 4930447C04Rik, 4930455H04Rik, 4930474N05Rik, 4930503L19Rik, 4930513O06Rik, 4930516K23Rik, 4930519G04Rik, 4930523C07Rik, 4930544D05Rik, 4930544G11Rik, 4930544L04Rik, 4930555F03Rik, 4930579F01Rik, 4931400O07Rik, 4931422A03Rik, 4932414N04Rik,
4933402J07Rik, 4933402N03Rik, 4933409G03Rik, 4933427D06Rik, 4933427D14Rik, 4933428G20Rik, 4933428M09Rik, 4933430I17Rik, 5330417H12Rik, 5530400C23Rik, 5530401A14Rik, 5730522E02Rik, 6030452D12Rik, 6030498E09Rik, 6430548M08Rik, 8030423J24Rik, 8030441M13Rik, 9130230L23Rik, 9330182O14Rik, 9530002B09Rik, 9530068E07Rik, 9830107B12Rik, A030005K14Rik, A130057D12Rik, A2m,
A4gnt, A530084C06Rik, A630010A05Rik, A630073D07Rik, A730015C16Rik, A730049H05Rik, A730061H03Rik, A830082N09Rik, A930004D18Rik, Aacs, Aadac, Aadacl2, Aadacl2fm2, Aamp, Aars1, Aarsd1, Aasdh, Aass, Abat, Abca12, Abca13, Abca16, Abca2, Abca4, Abca5,
Abca7, Abca8a, Abca8b, Abcb10, Abcb1a, Abcb4, Abcb5, Abcb7, Abcb8, Abcc10, Abcc12, Abcc3, Abcc5, Abce1, Abcg2, Abcg3, Abcg4, Abcg5, Abcg8, Abhd15, Abhd16b, Abhd17b, Abhd17c, Abi1, Abi2,
Abi3bp, Ablim1, Ablim2, Abr, Abtb3, Acaa1a, Acaa1b, Acacb, Acad10, Acad9, Acadm, Acadsb, Acap3, Acat2, Acbd3, Acbd4, Acbd7, Accsl, Ace, Ace2, Acin1, Ackr1, Ackr4, Acly, Acmsd,
Aco1, Acot1, Acot11, Acot4, Acot6, Acot7, Acox3, Acoxl, Acp4, Acp6, Acr, Acrv1, Acsf3, Acsl1, Acsl3, Acsl4, Acsl6, Acsm1, Acsm2, Acsm3, Acss1, Acss2, Actb, Actbl2, Actl6a,
Actl6b, Actn4, Actr1b, Actr5, Acvr1, Acvr2a, Acvrl1, Acy1, Adam12, Adam17, Adam18, Adam19, Adam21, Adam22, Adam23, Adam24, Adam26a, Adam26b, Adam3, Adam32, Adam34, Adam5, Adam6a, Adam8, Adamts1,
Adamts10, Adamts17, Adamts2, Adamts20, Adamts7, Adamts9, Adamtsl1, Adamtsl2, Adamtsl4, Adamtsl5, Adar, Adat2, Adat3, Adck1, Adck5, Adcy10, Adcy3, Adcy5, Add1, Adgb, Adgra3, Adgrb2, Adgrb3, Adgre4, Adgre5,
Adgrg2, Adgrg3, Adgrg4, Adgrg5, Adgrg6, Adgrl1, Adgrl2, Adgrl3, Adgrl4, Adgrv1, Adh1, Adh5, Adh7, Adi1, Adipor1, Adk, Adm, Adnp, Adprhl1, Adra1a, Adra1b, Adrb3, Adsl, Adss2, Adtrp,
Aebp2, Aen, Afap1l2, Afdn, Aff1, Aff4, Afg1l, Afg2a, Afmid, Afp, Aftph, Agap1, Agbl1, Agbl4, Agfg1, Agfg2, Agk, Agmo, Ago1, Ago3, Ago4, Agpat1, Agpat3, Agpat4, Agps,
Agr2, Agrp, Agtpbp1, Agtr1b, Ahcyl2, Ahdc1, Ahi1, Ahsa2, AI854703, Aicda, Aif1l, Aifm1, Aifm3, Aim2, Aimp2, Aire, Airim, Ajm1, Ajuba, AK157302, Ak2, Akap1, Akap10, Akap13, Akap7,
Akap9, Akirin1, Aknad1, Akr1a1, Akr1b1, Akr1b10, Akr1c13, Akr1c18, Akr1c19, Akt1, Akt2, Aktip, Alas1, Alcam, Aldh16a1, Aldh1a3, Aldh1a7, Aldh1l1, Aldh1l2, Aldh2, Aldh3a2, Aldh3b1, Aldh7a1, Aldh8a1, Aldh9a1,
Aldoa, Alg11, Alg13, Alg2, Alg9, Alk, Alkbh1, Alkbh3, Alkbh5, Alkbh6, Alkbh8, Allc, Alms1, Alox15, Alox5, Alox5ap, Alox8, Alpk1, Alpl, Alppl2, Als2cl, Alx1, Alyreffm1, Amd2, Amdhd2,
Amelx, Amfr, Amigo1, Amot, Amotl1, Amotl2, Ampd2, Ampd3, Amy1, Amy2a1, Amz1, Amz2, Anapc1, Anapc10, Anapc13, Anapc16, Anapc2, Anapc4, Anapc5, Anapc7, Ang, Angel1, Angel2, Angpt1, Angptl7,
Ank1, Ank2, Ank3, Ankdd1a, Ankdd1b, Ankef1, Ankfy1, Ankhd1, Ankib1, Ankle2, Ankra2, Ankrd12, Ankrd13b, Ankrd13c, Ankrd13d, Ankrd16, Ankrd17, Ankrd22, Ankrd24, Ankrd26, Ankrd27, Ankrd29, Ankrd33, Ankrd37, Ankrd40,
Ankrd44, Ankrd48, Ankrd52, Ankrd6, Ankrd63, Ankrd69, Anks1, Anks1b, Anks6, Anln, Ano10, Ano2, Ano4, Ano6, Antkmt, Anxa1, Anxa2, Anxa3, Anxa4, Anxa9, Aoc1, Aoc3, Aox2, Aox3, Aox4,
Ap1ar, Ap1g1, Ap1g2, Ap1m1, Ap2s1, Ap3m1, Ap4m1, Ap5b1, Apaf1, Apba2, Apbb1, Apbb2, Apbb3, Apc, Apc2, Apcdd1, Apex1, Apip, Apmap, Apoa5, Apob, Apobec3, Apobr, Apoc2, Apoc3,
Apoc4, Apoh, Apol10a, Apol6, Apol7a, Appl1, Aqp11, Aqp7, Aqr, Arap1, Arap2, Arel1, Arf2, Arfgap1, Arfgef1, Arfgef2, Arfip2, Arg2, Arhgap1, Arhgap11a, Arhgap12, Arhgap15, Arhgap18, Arhgap19, Arhgap20,
Arhgap21, Arhgap22, Arhgap23, Arhgap24, Arhgap25, Arhgap26, Arhgap27, Arhgap28, Arhgap29, Arhgap32, Arhgap45, Arhgef1, Arhgef10, Arhgef15, Arhgef18, Arhgef19, Arhgef2, Arhgef25, Arhgef28, Arhgef38, Arhgef39, Arhgef40, Arhgef6, Arhgef7, Arhgef9,
Arid1a, Arid1b, Arid2, Arid3b, Arid4b, Arih2, Arl1, Arl13b, Arl14ep, Arl4a, Arl5b, Arl6ip1, Armc12, Armc2, Armc3, Armc6, Armc7, Armc9, Armcx2, Armh2, Armh4, Arnt2, Arpc1a, Arpc1b, Arpc3,
Arpc5, Arpp19, Arpp21, Arrb1, Arrdc1, Arrdc4, Arsg, Arsj, Art3, Art5, Artn, Arvcf, As3mt, Asah1, Asah2, Asb13, Asb15, Asb18, Asb3, Asb5, Asb8, Ascc1, Ascc2, Ascc3, Ascl3,
Asgr1, Asgr2, Ash1l, Ash2l, Asns, Asnsd1, Aspa, Asph, Asphd1, Aspscr1, Ass1, Aste1, Astn1, Asxl1, Asxl2, Atad3a, Atad5, Atf2, Atf5, Atf6, Atf7, Atf7ip, Atg13, Atg14, Atg3,
Atg4b, Atg4c, Atg7, Atm, Atmin, Atoh1, Atoh8, Atosb, Atp10a, Atp11a, Atp11b, Atp11c, Atp13a2, Atp13a3, Atp13a4, Atp1a1, Atp1a4, Atp1b1, Atp1b2, Atp1b3, Atp2a3, Atp2b2, Atp2c1, Atp4a, Atp5if1,
Atp5mj, Atp5mk, Atp5pb, Atp5pf, Atp6v0a1, Atp6v0a2, Atp6v0a4, Atp6v0b, Atp6v1b2, Atp6v1g3, Atp6v1h, Atp7b, Atp8a1, Atp8a2, Atp8b2, Atp8b4, Atp8b5, Atp9a, Atpaf2, Atr, Atrx, Atxn2, Atxn7l1, Atxn7l3b, AU018091,
AU041133, Auh, Aunip, Aurkb, Auts2, Aven, Avl9, AW551984, Axdnd1, Axl, AY358078, Azgp1, B020011L13Rik, B130006D01Rik, B230217C12Rik, B3galt1, B3galt5, B3gat1, B3gat2, B3gnt5, B4galt2, B4galt3, B4galt4, B4galt5, B4galt7,
Baat, Babam2, Bacc1, Bace1, Bach2, Bag5, Bag6, Bambi, Bank1, Banp, Bap1, Barhl2, Barx1, Basp1, Batf3, Bax, Baz1a, Baz1b, Baz2a, Baz2b, BB014433, Bbof1, Bbox1, Bbs10, Bbs4,
Bbs7, Bbs9, Bbx, BC024139, BC030500, BC034090, BC048679, BC051142, BC051665, BC053393, BC061237, Bcam, Bcan, Bcap29, Bcas3, Bcat1, Bcat2, Bccip, Bcl10, Bcl11a, Bcl2l11, Bcl2l14, Bcl2l15, Bcl3, Bcl9,
Bcl9l, Bclaf1, Bco1, Bdh1, Bdnf, Bdp1, Becn1, Bend5, Bend6, Best3, Bet1, Bfar, Bglap, Bhlha9, Bhmt, Bicc1, Bicd1, Birc2, Birc6, Blcap, Bloc1s5, Bltp1, Bltp3b, Blvrb, Bmf,
Bmp2, Bmp5, Bmpr1a, Bmpr2, Bmx, Bmyc, Bnc2, Bnip2, Bnip3l, Bok, Bola3, Boll, Borcs5, Bphl, Bpifa2, Bpifa5, Bpifa6, Bpifb1, Bpifb4, Bpifb9b, Bpifc, Bpnt2, Bptf, Braf, Brap,
Brca2, Brd10, Brd2, Brd3, Brd7, Brd8, Brd8dc, Bri3, Brinp1, Brix1, Brms1, Brpf1, Brpf3, Brs3, Brsk2, Bscl2, Bsdc1, Bsg, Bst2, Bsx, Btbd10, Btbd7, Btbd8, Btbd9, Btc,
Btf3l4, Bub1, Bub1b, Bud13, Bud31, Bzw2, C1qtnf1, C1qtnf12, C1qtnf2, C1qtnf6, C1ra, C1rb, C2cd3, C2cd4b, C6, C7, C87977, C8b, Ca12, Ca3, Ca4, Ca5a, Ca7, Ca8, Ca9,
Cab39, Cab39l, Cabin1, Cabp5, Cabyr, Cacfd1, Cacna1b, Cacna1c, Cacna1e, Cacna1h, Cacna1s, Cacna2d1, Cacna2d2, Cacna2d4, Cacnb1, Cacnb2, Cacng3, Cacng5, Cacng8, Cad, Cadm2, Cadps, Cadps2, Calb2, Calcoco1,
Calcrl, Cald1, Calhm1, Calml3, Calu, Camk1, Camk2a, Camk2d, Camsap1, Camta1, Camta2, Cand1, Cand2, Cant1, Canx, Capn10, Capn2, Capn3, Capn7, Capns2, Caprin1, Caps2, Capza1, Capza1b, Capza2,
Capza3, Card10, Card9, Carf, Carhsp1, Carmil1, Carmil3, Cars1, Cask, Casp8ap2, Casp9, Casq1, Casq2, Casz1, Cat, Catspere2, Catsperg1, Catsperh, Cav1, Cavin2, Cavin4, Cbarp, Cbfa2t2, Cblb, Cbll1,
Cbln3, Cbr4, Cbx5, Cby3, Cc2d1b, Cc2d2a, Ccdc107, Ccdc110, Ccdc112, Ccdc12, Ccdc120, Ccdc127, Ccdc13, Ccdc136, Ccdc148, Ccdc150, Ccdc154, Ccdc162, Ccdc163, Ccdc166, Ccdc17, Ccdc171, Ccdc177, Ccdc183, Ccdc185,
Ccdc187, Ccdc190, Ccdc196, Ccdc24, Ccdc28a, Ccdc30, Ccdc34, Ccdc38, Ccdc39, Ccdc40, Ccdc42, Ccdc47, Ccdc68, Ccdc70, Ccdc71, Ccdc73, Ccdc7a, Ccdc7b, Ccdc8, Ccdc80, Ccdc85a, Ccdc85c, Ccdc88a, Ccdc88b, Ccdc9,
Ccdc91, Ccdc9b, Ccer1, Cchcr1, Cckbr, Ccl20, Ccl22, Ccl24, Ccl3, Ccl5, Ccl6, Ccm2, Ccm2l, Ccn2, Ccn4, Ccna1, Ccnb1, Ccnc, Ccnd1, Ccnd2, Ccne2, Ccng2, Ccni, Ccnj, Ccnl1,
Ccnl2, Ccnq, Ccnt1, Ccnt2, Ccnyl1, Ccp110, Ccr1, Ccr1l1, Ccr2, Ccr5, Ccr6, Ccr9, Ccrl2, Ccsap, Ccser1, Ccser2, Cct4, Cct6b, Cct8l1, Cd160, Cd19, Cd1d1, Cd200l1, Cd200r1l, Cd200r4,
Cd207, Cd209d, Cd209e, Cd209f, Cd22, Cd247, Cd248, Cd274, Cd300e, Cd300ld, Cd320, Cd36, Cd37, Cd3g, Cd5, Cd55, Cd69, Cd7, Cd70, Cd72, Cd79b, Cd82, Cd83, Cd86, Cd96,
Cda, Cdan1, Cdc16, Cdc20b, Cdc23, Cdc25a, Cdc37, Cdc37l1, Cdc42bpa, Cdc42bpb, Cdc42ep2, Cdc50a, Cdc50c, Cdc6, Cdc7, Cdc73, Cdca2, Cdca7, Cdca7l, Cdca8, Cdh10, Cdh13, Cdh16, Cdh18, Cdh19,
Cdh2, Cdh23, Cdh26, Cdh4, Cdh7, Cdh8, Cdhr18, Cdip1, Cdk1, Cdk10, Cdk11b, Cdk12, Cdk14, Cdk15, Cdk17, Cdk4, Cdk5rap2, Cdk6, Cdk8, Cdk9, Cdkl2, Cdkl3, Cdkl4, Cdkl5, Cdkn1a,
Cdkn2c, Cdon, Cdpf1, Cdr2l, Cds2, Cdx2, Cdyl, Ceacam13, Ceacam16, Ceacam18, Ceacam2, Cecr2, Celf2, Celf3, Celf5, Celf6, Celsr2, Cemip, Cenatac, Cenpc1, Cenpe, Cenpf, Cenpl, Cenpm, Cenps,
Cenpt, Cep112, Cep126, Cep128, Cep131, Cep162, Cep170, Cep250, Cep295, Cep350, Cep57l1, Cep68, Cep70, Cep85, Cep89, Cep95, Cep97, Cerk, Cerkl, Cers1, Cers2, Cers3, Cers5, Cers6, Ces1a,
Ces1b, Ces1c, Ces1e, Ces1f, Ces1h, Ces2c, Ces2e, Ces2g, Ces2h, Cfap100, Cfap119, Cfap126, Cfap157, Cfap161, Cfap20, Cfap251, Cfap298, Cfap299, Cfap410, Cfap44, Cfap46, Cfap47, Cfap54, Cfap58, Cfap61,
Cfap65, Cfap69, Cfap70, Cfap74, Cfap91, Cfap97, Cfap97d1, Cfap97d2, Cfdp1, Cfh, Cfhr1, Cftr, Cgnl1, Chad, Chadl, Champ1, Chat, Chchd2, Chchd2l2, Chchd3, Chchd6, Chchd7, Chd2, Chd3, Chd4,
Chd6, Chd8, Chdh, Chek1, Chek2, Cherp, Chfr, Chga, Chgb, Chia1, Chid1, Chil6, Chit1, Chka, Chkb, Chm, Chmp1b2, Chmp2b, Chn1, Chn2, Chordc1, Chp2, Chpt1, Chrdl1, Chrm2,
Chrm3, Chrm4, Chrna4, Chrna5, Chrna9, Chrnb1, Chst13, Chst15, Chst3, Chst9, Chsy1, Chuk, Churc1, Ciao3, Cib2, Cib3, Cib4, Cic, Cideb, Ciita, Cimap1c, Cimap3, Cimip3, Cip2a, Cipc,
Cirbp, Cisd3, Cish, Ciz1, Ckap2l, Ckb, Cklf, Ckmt1, Cks1brt, Clasp1, Clca1, Clca3a2, Clca3b, Clca4b, Clcc1, Clcn1, Clcn3, Clcn6, Clcn7, Clcnkb, Cldn10, Cldn14, Cldn15, Cldn17, Cldn3,
Cldn34b1, Cldn34b3, Cldn8, Cldnd1, Clec10a, Clec12a, Clec12b, Clec14a, Clec16a, Clec1b, Clec2g, Clec2h, Clec3a, Clec4a1, Clec4g, Clec4n, Clec5a, Clgn, Clic1, Clic3, Clip1, Clip3, Clk1, Clk3, Cln3,
Cln6, Clnk, Clock, Clp1, Clpb, Clps, Clpsl2, Clrn1, Clspn, Clstn1, Clstn3, Clta, Cltc, Clu, Cluh, Clybl, Cma1, Cmah, Cmbl, Cmc2, Cmip, Cmtm1, Cmtm2a, Cmtm5, Cmtm8,
Cmtr1, Cnbd2, Cnga1, Cnih3, Cnih4, Cnksr3, Cnn3, Cnnm3, Cnot10, Cnot11, Cnot3, Cnot4, Cnot6, Cnot6l, Cnot7, Cnpy1, Cnpy3, Cnpy4, Cnr1, Cntd1, Cntln, Cntn1, Cntn2, Cntn4, Cntn5,
Cntnap2, Cntnap5a, Cntnap5b, Cntrl, Cntrob, Coa3, Coa5, Coa7, Cobl, Cobll1, Coch, Cog2, Cog4, Cog7, Coil, Col11a1, Col12a1, Col13a1, Col15a1, Col16a1, Col19a1, Col1a2, Col22a1, Col25a1, Col26a1,
Col27a1, Col2a1, Col4a3, Col4a5, Col4a6, Col5a1, Col5a2, Col6a4, Col9a1, Col9a2, Col9a3, Commd1, Commd10, Commd2, Commd3, Commd6, Commd7, Commd8, Comt, Cop1, Copa, Copb1, Copb2, Copg1, Copg2,
Cops2, Cops7a, Cops7b, Cops8, Coq10a, Coq10b, Coq2, Coq3, Coq4, Coq6, Coq7, Coq8a, Coq9, Coro1a, Coro1b, Coro1c, Coro2a, Coro2b, Coro7, Cotl1, Cox11, Cox17, Cox18, Cox20, Cox6c,
Cox7a2, Cox8c, Cp, Cpa2, Cpa4, Cpa5, Cpa6, Cpap, Cpb1, Cpd, Cpeb1, Cpeb3, Cped1, Cplane1, Cplane2, Cpm, Cpn1, Cpn2, Cpne1, Cpne3, Cpne4, Cpne9, Cpped1, Cpsf1, Cpsf4l,
Cpsf7, Cpt1b, Cpxm2, Cr1l, Cr2, Cracdl, Crb1, Crct1, Creb1, Creb3, Creb3l2, Creb3l3, Creg2, Creld1, Crem, Crh, Crhr2, Crip1, Crip2, Crisp2, Crisp3, Crisp4, Crispld1, Crispld2, Crlf1,
Crlf2, Crlf3, Crmp1, Crocc, Crot, Crp, Crppa, Crtap, Crtc2, Crx, Crxos, Cryaa, Cryab, Cryba2, Cryba4, Crybb2, Crybg3, Cryge, Crygn, Cryl1, Crym, Cryzl1, Cryzl2, Csdc2, Csde1,
Cse1l, Csf3r, Csgalnact1, Csgalnact2, Csl, Csmd1, Csmd2, Csmd3, Csn1s1, Csn1s2a, Csn1s2b, Csn2, Csn3, Csnk1d, Csnk1g1, Csnk1g3, Cspg4b, Cspp1, Csrnp3, Csrp1, Cst11, Cst3, Cst5, Cst8, Cst9,
Csta1, Csta3, Cstdc1, Cstdc2, Cstdc5, Cstdc6, Cstf2t, Cstf3, Ctbp1, Ctbp2, Ctc1, Ctcf, Ctdp1, Ctdspl2, Cth, Ctla2b, Ctnna3, Ctnnb1, Ctnnbip1, Ctnnbl1, Ctnnd1, Ctns, Cts7, Cts8, Ctse,
Ctsh, Ctsm, Ctso, Ctsr, Ctss, Ctsz, Cttn, Cul1, Cul2, Cul3, Cul4a, Cul5, Cul7, Cul9, Cuta, Cutc, Cux1, Cux2, Cwc22, Cwh43, Cxcl13, Cxcl5, Cxcr4, Cxcr6, Cxxc1,
Cxxc4, Cyb5b, Cyb5r4, Cybb, Cycs, Cyfip1, Cyfip2, Cylc2, Cyp11a1, Cyp19a1, Cyp26b1, Cyp2a22, Cyp2ab1, Cyp2c23, Cyp2c39, Cyp2c40, Cyp2c50, Cyp2c65, Cyp2c66, Cyp2c68, Cyp2c70, Cyp2d10, Cyp2r1, Cyp3a11, Cyp3a16,
Cyp3a41a, Cyp3a57, Cyp4a10, Cyp4b1, Cyp4f13, Cyp4f14, Cyp4f18, Cyp7a1, Cyp7b1, Cypt2, Cypt4, Cyria, Cyrib, Cysltr2, Cystm1, Cyth1, Cyth2, Cyth3, Cytl1, Cyyr1, D130043K22Rik, D130052B06Rik, D16Ertd472e, D5Ertd579e, D630044L22Rik,
D630045J12Rik, D7Ertd443e, D930020B18Rik, Daam2, Dab1, Dab2, Dab2ip, Dach2, Dad1, Dalrd3, Dao, Dap3, Dapk1, Dapl1, Dapp1, Dars2, Dazap1, Dbndd1, Dbp, Dbx2, Dcaf11, Dcaf6, Dcaf7, Dcaf8, Dcbld2,
Dcdc2c, Dck, Dclk2, Dclre1a, Dclre1b, Dclre1c, Dcp1b, Dcpp2, Dct, Dctn1, Dctn3, Dctn6, Dctpp1, Dcun1d1, Dcx, Dda1, Ddah1, Ddb1, Ddc, Ddhd1, Ddrgk1, Ddx18, Ddx20, Ddx24, Ddx27,
Ddx39a, Ddx3y, Ddx4, Ddx46, Ddx51, Ddx52, Ddx54, Ddx56, Ddx60, Def6, Def8, Defa27, Defb1, Defb13, Defb15, Defb21, Defb3, Defb30, Defb34, Defb4, Defb41, Defb42, Defb46, Defb5, Defb52,
Defb6, Dek, Dennd10, Dennd2a, Dennd2d, Dennd3, Dennd4b, Denr, Depdc5, Depdc7, Deptor, Derl1, Des, Desi1, Desi2, Det1, Deup1, Dgcr6, Dgkd, Dgke, Dgki, Dgkq, Dgkz, Dhdds, Dhfr,
Dhh, Dhodh, Dhps, Dhrs3, Dhrs4, Dhrs7, Dhx15, Dhx30, Dhx32, Dhx33, Dhx35, Dhx37, Dhx40, Dhx58, Dhx9, Diablo, Diaph1, Dido1, Dip2b, Diras2, Dis3, Dis3l, Disp3, Dixdc1, Dkk2,
Dkk3, Dkkl1, Dlc1, Dld, Dlec1, Dlg1, Dlg4, Dlg5, Dlgap1, Dlgap2, Dlgap4, Dlgap5, Dll4, Dmac1, Dmd, Dmpk, Dmrt2, Dmtf1, Dmtn, Dmxl1, Dmxl2, Dna2, Dnaaf19, Dnaaf3, Dnaaf6,
Dnah11, Dnah14, Dnah17, Dnah7a, Dnah7b, Dnah7c, Dnah9, Dnai7, Dnaja2, Dnajb3, Dnajb4, Dnajb6, Dnajb9, Dnajc1, Dnajc10, Dnajc13, Dnajc15, Dnajc2, Dnajc22, Dnajc24, Dnajc25, Dnajc27, Dnajc4, Dnajc5, Dnajc5g,
Dnal4, Dnase1l3, Dnase2b, Dnd1, Dner, Dnhd1, Dnlz, Dnm1, Dnm2, Dnm3, Dnmbp, Dnmt3l, Dnpep, Dntt, Dnttip1, Dnttip2, Doc2a, Dock10, Dock3, Dock7, Dohh, Dok2, Dok6, Dop1a, Dop1b,
Dpcd, Dpep2, Dpf1, Dpf2, Dpf3, Dph1, Dpm1, Dpm3, Dpp10, Dpp6, Dpp7, Dpp8, Dppa1, Dppa2, Dppa3, Dppa4, Dpy19l1, Dpy19l3, Dpy19l4, Dpy30, Dpyd, Dpysl3, Dpysl4, Dpysl5, Dqx1,
Dram1, Drc8, Drg1, Drg2, Drp2, Dsg3, Dsg4, Dspp, Dst, Dstyk, Dtd1, Dtnb, Dtwd1, Dtx4, Duox2, Duoxa1, Dus1l, Dus2, Dus4l, Dusp10, Dusp13, Dusp15, Dusp16, Dusp19, Dusp26,
Dusp29, Dusp3, Dut, Dux, Duxf3, Duxf4, Dvl2, Dydc1, Dym, Dynap, Dync1li2, Dync2h1, Dync2i1, Dynlrb1, Dynlt2b, Dynlt5, Dyrk1a, Dyrk1b, Dyrk4, Dzip1, Dzip1l, Dzip3, E030030I06Rik, E130208F15Rik, E2f7,
E2f8, E330034G19Rik, Ear1, Ear2, Ebf1, Ebf2, Ecel1, Echdc2, Echs1, Eci2, Ecm1, Ecm2, Ecpas, Ecrg4, Ect2, Eda, Edc4, Edem2, Edn3, Ednra, Ednrb, Eef1a1, Eef1d, Eef1g, Eef2kmt,
Eepd1, Efcab14, Efcab15, Efcab6, Efcab7, Efcc1, Efemp1, Efna4, Efnb2, Efr3a, Efs, Eftud2, Egf, Egflam, Egfr, Ehbp1, Ehd4, Ehf, Ehmt1, Ehmt2, Ei24, Eif1a, Eif1ax, Eif1b, Eif2a,
Eif2ak3, Eif2b1, Eif2b2, Eif2b4, Eif2d, Eif3b, Eif3f, Eif3i, Eif3k, Eif4a2, Eif4a3, Eif4b, Eif4e, Eif4e1b, Eif4ebp1, Eif4ebp3, Eif4g1, Eif4g2, Eif4g3, Eif5, Eif5a, Eif6, Eipr1, Elac1, Elapor2,
Elavl2, Elavl4, Elf5, Elk4, Elmo1, Elmo2, Elmo3, Elmod2, Eloc, Elovl5, Elovl6, Elp1, Elp4, Emc10, Emc3, Emc4, Emc8, Eme1, Eme2, Eml1, Eml4, Eml6, Emp1, Emp2, Emx2,
En2, Enah, Enam, Endou, Endov, Eng, Enho, Eno1, Eno2, Eno4, Enpp6, Entpd2, Entpd5, Entpd7, Entpd8, Entr1, Entrep2, Eny2, Eogt, Ep400, Epas1, Epb41, Epb41l1, Epb41l5, Epb42,
Epha10, Epha2, Epha4, Epha5, Epha6, Epha7, Ephb6, Epn2, Epo, Eprs1, Eps15, Eps8, Eps8l1, Eps8l2, Eral1, Erbb4, Erbin, Erc1, Erc2, Ercc2, Ercc3, Ercc6l2, Erg, Ergic1, Ergic2,
Ergic3, Erh, Eri2, Eri3, Erich3, Erich5, Erlec1, Ermn, Ermp1, Ern2, Erp27, Erp44, Errfi1, Erv3, Esco1, Esco2, Esd, Esf1, Esm1, Esp1, Esp15, Esp16, Esp23, Esp31, Esp34,
Esr1, Esrp1, Esrrb, Esyt3, Etaa1, Etfbkmt, Etl4, Etnk2, Etnppl, Etv4, Etv5, Etv6, Eva1c, Evc, Evi2a, Evi2b, Evi5, Evx2, Exd1, Exoc1, Exoc1l, Exoc3, Exoc3l2, Exoc4, Exoc5,
Exoc6b, Exoc7, Exoc8, Exosc2, Exosc3, Exosc4, Exosc8, Exosc9, Exph5, Ext1, Ext2, Extl1, Eya2, Eya4, Ezh1, Ezh2, Ezr, F13b, F3, Faah, Faap24, Fabp1, Fabp12, Fabp9, Fads2b,
Faf1, Fahd1, Fam107a, Fam107b, Fam117a, Fam120b, Fam120c, Fam133b, Fam135a, Fam13c, Fam161a, Fam161b, Fam163a, Fam167a, Fam169a, Fam169b, Fam170b, Fam174a, Fam174c, Fam178b, Fam184a, Fam186a, Fam187b, Fam193a, Fam204a,
Fam20a, Fam20b, Fam222b, Fam227b, Fam229b, Fam234a, Fam237b, Fam241a, Fam241b, Fam24a, Fam43a, Fam53a, Fam53b, Fam76a, Fam78a, Fam98a, Fam98b, Fan1, Fanca, Fancc, Fancd2, Fancd2os, Fancl, Fap, Far1,
Farp1, Farp2, Fastkd1, Fastkd2, Fastkd5, Fat1, Fat3, Fat4, Fate1, Fau, Faxc, Faxdc2, Fbl, Fbln1, Fbln2, Fbln7, Fbn1, Fbp1, Fbxl13, Fbxl15, Fbxl18, Fbxl3, Fbxl8, Fbxo11, Fbxo15,
Fbxo17, Fbxo21, Fbxo25, Fbxo28, Fbxo32, Fbxo33, Fbxo7, Fbxo9, Fbxw10, Fbxw17, Fbxw2, Fbxw7, Fbxw9, Fcf1, Fcgbp, Fcgr1, Fcgr2b, Fcgr4, Fcho2, Fchsd1, Fcmr, Fcna, Fcnb, Fcrla, Fdx2,
Fdxr, Fem1al, Fer, Fer1l5, Fer1l6, Fermt2, Fermt3, Fetub, Fev, Fez1, Fezf1, Ffar2, Fga, Fgb, Fgd1, Fgd4, Fgd5, Fgf1, Fgf10, Fgf2, Fgf4, Fgfr1, Fgfr1op2, Fgfr2, Fggy,
Fh1, Fhad1, Fhip1a, Fhip1b, Fhit, Fhl5, Fhod1, Ficd, Figla, Fignl1, Fignl2, Filip1, Fip1l1, Fkbp14, Fkbp15, Fkbp1a, Fkbp1b, Fkbp9, Fktn, Flacc1, Flii, Flot2, Flrt2, Flrt3, Flvcr1,
Flywch1, Fmc1, Fmn2, Fmnl1, Fmnl2, Fmnl3, Fmo1, Fmo2, Fmo3, Fmo4, Fmo9, Fmr1, Fn1, Fn3krp, Fnbp1, Fnbp1l, Fnbp4, Fnd3c2, Fndc4, Fndc7, Fnip1, Fnip2, Fntb, Focad, Folh1,
Fosl1, Foxd4, Foxe3, Foxi1, Foxk2, Foxl3, Foxm1, Foxn3, Foxp1, Foxp2, Foxr2, Foxred2, Fpgs, Fpgt, Frem1, Frem2, Frmd3, Frmd4a, Frmd4b, Frmd5, Frmd6, Frmpd4, Frrs1, Fry, Fryl,
Fscn1, Fscn3, Fsd1l, Fsip1, Fsip2, Fstl1, Fstl3, Fstl5, Ftcd, Fthl17a, Ftmt, Fto, Ftsj3, Fubp1, Fubp3, Fuca1, Fuca2, Fundc2, Furin, Fus, Fut2, Fut9, Fuz, Fxyd2, Fxyd3,
Fyb1, Fyco1, Fyn, Fyttd1, Fzd6, Fzd9, G3bp2, G6pc1, G6pc3, Gaa, Gab1, Gabarapl1, Gabbr1, Gabbr2, Gabpa, Gabpb1, Gabrg2, Gabrp, Gad1, Gadd45a, Gadd45gip1, Gadl1, Gak, Gal, Gal3st2,
Gal3st2c, Gal3st4, Galk2, Galm, Galnt1, Galnt11, Galnt17, Galnt2, Galnt3, Galnt5, Galnt7, Galnt9, Galntl6, Galr2, Galt, Gan, Ganab, Ganc, Gapdh, Gapdhs, Gapt, Gapvd1, Gar1, Garem1, Garin3,
Garin4, Garnl3, Gas2, Gas2l3, Gas7, Gata1, Gata3, Gata4, Gatad1, Gatc, Gatd1, Gba1, Gbe1, Gbf1, Gbgt1, Gbp11, Gbp5, Gbx1, Gbx2, Gc, Gca, Gcc1, Gcc2, Gcdh, Gcg,
Gcgr, Gchfr, Gck, Gckr, Gclm, Gcm2, Gcn1, Gda, Gdap1, Gdf1, Gdf2, Gdf9, Gdpd4, Gem, Gemin5, Gemin6, Get4, Gfi1b, Gfm1, Gfm2, Gfod2, Gfra1, Gfral, Gfus, Gga3,
Ggact, Ggcx, Ggh, Ggnbp2, Ggt5, Ggt7, Ghitm, Ghrh, Ghsr, Gid4, Gid8, Gigyf2, Gimap3, Gimap6, Gimap9, Gimd1, Gin1, Ginm1, Gins1, Gins2, Gipc1, Gipc2, Git1, Git2, Gjd2,
Gjd4, Glb1l, Glb1l2, Glcci1, Glce, Glg1, Glipr1, Glipr1l1, Glipr1l2, Glipr2, Glis1, Glis3, Glmn, Glmp, Glp2r, Glra3, Glra4, Glrb, Glrx2, Gls, Gls2, Glt6d1, Glt8d2, Gltd3, Glyat,
Glyatl3, Gm10135, Gm10267, Gm10306, Gm10392, Gm1043, Gm10447, Gm10715, Gm10717, Gm10718, Gm10719, Gm10720, Gm10721, Gm10722, Gm10754, Gm10775, Gm10778, Gm10800, Gm10842, Gm10845, Gm10912, Gm10944, Gm10959, Gm10964, Gm10999,
Gm11032, Gm11037, Gm11060, Gm11084, Gm11116, Gm11149, Gm11168, Gm11172, Gm11437, Gm11733, Gm11983, Gm11992, Gm12253, Gm12353, Gm12689, Gm12695, Gm13030, Gm13271, Gm1330, Gm13539, Gm13547, Gm14393, Gm14443, Gm14548, Gm15217,
Gm1527, Gm15446, Gm1553, Gm16223, Gm16485, Gm16506, Gm17067, Gm17175, Gm17402, Gm17416, Gm17490, Gm17535, Gm17606, Gm17622, Gm17655, Gm19426, Gm20403, Gm20441, Gm20671, Gm20695, Gm20715, Gm20834, Gm21738, Gm21954, Gm21961,
Gm21970, Gm21992, Gm2663, Gm26741, Gm26965, Gm27021, Gm28047, Gm28168, Gm28269, Gm28539, Gm28557, Gm29427, Gm29609, Gm29666, Gm3086, Gm3404, Gm3625, Gm37389, Gm42543, Gm42688, Gm42715, Gm43518, Gm4707, Gm4791, Gm4847,
Gm4922, Gm49342, Gm49486, Gm49948, Gm5082, Gm5150, Gm525, Gm527, Gm5414, Gm5444, Gm5460, Gm5468, Gm5592, Gm5617, Gm5916, Gm5938, Gm6133, Gm614, Gm6793, Gm6871, Gm7247, Gm7489, Gm7945, Gm8113, Gm8126,
Gm815, Gm826, Gm8267, Gm8369, Gm9376, Gm973, Gm9817, Gm9903, Gm9918, Gm9956, Gmcl1, Gmds, Gmeb1, Gmfg, Gmip, Gml, Gml2, Gmppa, Gmpr, Gna11, Gnao1, Gnaq, Gnat2, Gnat3, Gnb1,
Gnb1l, Gnb2, Gnb4, Gne, Gng10, Gng14, Gng3, Gng5, Gng7, Gngt1, Gnpat, Gnpda1, Gnpda2, Gnpnat1, Gnptab, Golga1, Golga2, Golga5, Golga7, Golgb1, Golim4, Golt1a, Golt1b, Gorab, Gorasp1,
Gosr1, Gosr2, Gp6, Gpatch2, Gpatch3, Gpatch4, Gpbp1, Gpbp1l1, Gpc1, Gpc6, Gpcpd1, Gpd1l, Gpha2, Gphb5, Gphr, Gpi1, Gpkow, Gpld1, Gpn1, Gpn2, Gpn3, Gpr107, Gpr12, Gpr132, Gpr135
